# MP_DECREASED_PANCREAS_WEIGHT

Organism: Mus musculus
Source: MSigDB 2026.2.Mm, Mammalian Phenotype Ontology

reduction in the average weight of the organ that secretes pancreatic juice into the duodenum and secretes glucagon and insulin into the bloodstream

Members (9):
Hnf1a, Cpa1, Slc2a2, Prss3b, Sik3, E2f1, Col5a3, Agtr2, Pdx1

Exact source: MP:0009109
